Set: Poisoning (part 3 of 3)
Species: Homo sapiens
Database: Harmonizome dataset CTD Gene-Disease Associations
Link: http://ctdbase.org/detail.go?type=disease&acc=MESH:D011041
Set type: disease
Association: gene-disease associations by manual literature curation
Measurement: association by literature curation

Genes, continued:
MEP1B, S1PR5, OPCML, YARS2, CLSTN3, GINS4, PCSK1N, UBE2E2, SKIC8, MIPEP, CASZ1, SUGT1, ATRN, SLCO2B1, AGTR2, FUBP3, NPTXR, TRAPPC3, DIPK1B, CPVL, SEC14L3, KLHL41, TP53BP1, NANP, GPATCH2L,
USP38, TRPM3, ICAM4, CLASP1, ADAMTS12, TRAF7, EMC8, POFUT4, EFL1, PSENEN, EPS8L3, SLC16A13, SHC3, CLIP3, TAB3, TMCO6, RANBP6, ALKBH5, CEP135, POLR1G, UPK1B, SLC35F3, DYNLT2B, MTO1, ZKSCAN5,
POLR1E, LONRF1, ADAT1, MITD1, ZDHHC6, ZDHHC16, ZBTB14, XKR5, ASB3, UGT1A9, PAQR9, AARS1, RPL8, CHN2, RAPH1, TNFRSF8, SFTPD, CDC45, MAL2, ELF1, S1PR2, ACE2, NNAT, RAB3B, ITGB4,
NAT2, SLC23A2, IL2RB, RYR1, PLN, PDE4D, RAB3GAP2, ASTN2, ASXL2, HLA-G, FAM149A, ATP10D, CTSA, GATAD1, WBP4, CHKB, SLC22A23, TIPE1, MBTD1, SSR4, OTUB2, EMX2, ZC3H13, ATP6V0B, MYCL,
AKAP8L, PLS1, SH3GL2, ABCA3, GMPPA, MMP23B, SPEG, QTMAN, LGI1, SENP6, CCT4, SULT1A2, LMO2, CD1D, SCN2B, YTHDC1, RBM17, RCOR1, HNF4G, VPS45, PTPRM, SERTAD4, RASAL2, SLC12A8, PAN2,
CNNM3, GBP6, SP140L, SARNP, CMTM5, FUT6, BORCS7, LCE1B, ZNF226, PHACTR4, ZNF7, BCAS4, COX14, STOML1, PRXL2C, PRR12, ALKBH6, RALGAPB, CDH13, H2AZ1, PRDX4, FANCD2, MAP7, AADAC, CKAP4,
ATIC, DACT2, STBD1, SLC39A6, CACNA1H, ACOT4, RAD18, SERPINB5, GC, ADRA1B, CHMP1B, LPCAT4, MIR638, ZW10, HHAT, TMEM109, FBXO33, ZBED5, TOMM40L, ZC3H7A, SFMBT1, H2BC6, PJA1, MIMS1, ZNF91,
PKNOX1, CPNE4, TXLNA, TMEM9, CYP4V2, KDM4C, USP45, TUBGCP5, YIPF4, GSDMD, LY6G6C, FBXO16, PHF23, OSGEPL1, TP53I11, TBC1D10A, ANKRD13C-DT, POLDIP2, MRPS23, ROR2, ZFP62, ATL3, GRSF1, TMEM87A, STN1,
MED9, PIEZO2, BOLA1, VPS50, CPSF3, VPS8, NUDT3, ZBTB46, NUBP1, DESI1, SAPCD2, ACAP3, MARCO, PIAS1, NEUROD1, FXYD2, DNAJB11, RPL32, VAMP2, SIRT3, KALRN, CD93, MCF2L, IRF8, PRKCQ,
BMI1, C1QC, RPL18A, TPD52L2, KRIT1, UBA1, LRP6, RASGRP2, NIPAL2, DVL2, ATP6V0A2, HIP1, TAF7, ATXN10, TWF1, CLCA2, SAR1B, IGF2BP2, MAP4K1, ARID5A, CAP1, CDK19, CDK12, ENTREP1, LARP7,
UBE2S, ARHGEF12, DENND5A, TTL, ZBTB43, IMMT, PHKA2, RNMT, CLDN23, ORC4, ARHGAP10, FBXO21, LYPLAL1, BCAM, RSU1, IHH, TDO2, LAMA5, ERCC6, MKNK1, POLD4, PNN, YY1, ZWILCH, GJA4,
PAK3, POLR2A, C6, ADCYAP1, DENND2B, SHANK3, ADSL, EHMT1, PLCD3, SDCCAG8, DMRT1, TRAK1, TEAD1, PDZRN3, PDAP1, MS4A7, CCNDBP1, CKAP5, TNXB, IRAG2, ULK2, HDAC9, RHEBL1, RFX5, SLC66A2,
RBM8A, OTX2, CD22, FAT4, ELL3, SCIN, DGKZ, APPBP2, CENPW, EPHB3, TENM2, POLR1H, NRXN2, MFAP3L, ZNF354A, SNRNP25, SENP1, PARM1, BATF, LILRB4, SLC6A1, TUBE1, CETN3, CDK5RAP2, KBTBD11,
SELENOS, CTBS, CDX2, GAPDHS, SH3PXD2A, DEPDC7, RANBP2, GINS3, TBC1D1, PRPF38B, MTF2, TNNC2, NADK, EIF4H, SELENOK, IGFBP6, KRT1, LRRC28, ZNRD2, SUPV3L1, PLAC9, USP11, MLXIPL, DCTN5, FAHD2A,
RNF126, SLC45A4, TTC9C, ENTPD3, ABTB1, HAGHL, FOXP2, TM9SF1, ARL15, ACTR1B, NTSR1, GRAP2, IGDCC3, POLR1F, ANGPTL2, ICAM5, XPO4, MSL1, TBL3, TOPORS, TMEM184B, CENPK, GPANK1, RTN4R, GCKR,
RALGAPA2, PPP4R3A, EDEM3, PPFIA3, SYDE1, THAP11, RAI2, SEPTIN3, TCP11L1, MICAL3, EIPR1, IRF3, MAG, RAB11FIP5, ARGLU1, SNIP1, MORF4L1, PCBP3, MIR375, EXPH5, COXFA4L3, ARL8A, RPL7L1, LAMTOR3, ANAPC10,
SMTNL2, CYP39A1, CXCL13, PTPDC1, SELL, RAD9B, ZSCAN2, ZNF678, ZNF211, L3HYPDH, EFHB, DNAAF19, TUBA3D, PHLPP2, DNAAF10, RBM12B, BOD1L1, ZNF561, RAVER2, LRRC61, DCUN1D2, PARP6, AMZ2P1, CRHR1, HLA-DMB,
MPC2, MND1, CBLL1, NTN4, PCBP4, WDR6, TRIM54, GAR1, LHFPL2, FIS1, EHF, PLXNC1, PSMD2, GAB2, CDON, BAG6, MGAT1, IRF2BP2, SOBP, GRIK1, SH3YL1, SLC25A22, PLXNA3, SPHK2, GNG12,
TTLL7, ERP44, NIP7, TMEM100, TTC39C, ZC3H11A, LURAP1L, DNAJC7, RPS18, LYSMD2, RPS6KC1, TOX, CD320, BMPR1B, ABLIM1, STRA6, AADAT, HOPX, ARID5B, MYL2, NUDT1, MERTK, FHOD3, SELENOF, ANKFY1,
NKAIN1, ZFP42, KCTD10, TRIM8, CALCOCO1, CTSV, PLA2G12B, TPPP3, KBTBD2, ZC3H12C, STIM2, CHRNA2, ILDR1, NADSYN1, KIF16B, LRRK1, HELZ, PINX1, ISL2, RPS6KB2, TMEM65, TMEM62, TMEM68, SALL2, UBE3C,
CNOT12, GLRX5, MAN1A2, ZFAND2B, EDA2R, STT3B, IL4R, MRPL40, NEK3, ALG9, WDR76, SSU72, GXYLT1, ACAP2, HOXB1, PLA2G10, EXOC5, FBXL12, HYDIN, HAPLN4, TGFBRAP1, SCAF4, SNX2, ATP5MK, SH2D5,
DDN, ZDHHC5, GAA, ADAMTS15, LNX2, ENOPH1, ATP6V1D, SLC6A19, ATP6V0E1, PAPLN, CRY1, MIER1, THUMPD1, RPS10, RAB11FIP2, PRRT1, PPM1L, DENND3, GTF2E2, H2AC20, POP5, LSM11, ABCC10, CC2D1B, YIPF3,
GAST, DEPP1, DLGAP4, HMGB3, RFFL, NRIP3, SKI, KLF3, MTFR1, PIK3IP1, SLC13A5, ZNF708, KRTAP19-1, LMTK3, RCC2, IL18R1, EVI5, MAGED1, MTAP, ARSA, ZNF182, ADH1B, SLC30A5, SH3BGRL3, KTN1,
ZNF75A, USF2, RAB10, NUAK1, TCP11L2, UGT2A3, B4GALT6, NAA38, UIMC1, ZNF250, POLD3, PHLDB2, DDX18, PILRA, BCO2, RNF144B, POLG2, ZNF766, MTFR1L, LIPC, C1QBP, APOM, CLCA1, DHODH, GGH,
GABRA4, CDH3, SACS, ELOVL3, HRH1, PITPNA, KIF18B, ANXA8, ERC2, FBLIM1, BACE2, SEMA6D, TRIAP1, NKX2-5, MTARC2, WNT10B, WDR12, EPRS1, STT3A, TMCC1, RUFY3, TRIM25, TTF2, NSFL1C, WLS,
SRSF6, ELAVL2, CRLF1, ARF3, OXR1, GOLM1, ZNF302, SPRYD7, EMILIN3, CCDC186, FAM193B, POLR3F, PAXBP1, CRTAC1, AASDH, EID2B, B4GALT3, ZKSCAN4, IPO8, USP30, ZNF532, PPP6R2, ZNF804A, DNHD1, INTS9,
RETREG2, HMG20B, STX4, POLR3GL, ZNF552, SNRNP27, PLEKHJ1, NRAS, COX20, RNF217, ELAC1, MOSPD3, C1QL1, DUS2, RBMS2, NID2, NRCAM, CNTF, SLC19A2, AZGP1, IRF6, CYC1, ERGIC1, NPEPL1, POGK,
AGAP2, PLEKHF2, SIAH1, PCDH10, THAP1, THNSL1, HSCB, SNAPC5, UBE2G2, CHURC1, PACC1, MIR34B, RNF112, CHMP2A, NUFIP1, KPNA6, RABL3, TBCK, FAM53B, USP39, AP4E1, NUDT21, CRYBG2, LYPD6, PITX3,
EIF2S3, TOMM22, OLFML2B, DGKH, EXOC8, MRRF, PRELID2, TMC7, TTC8, ATOH8, MDH1B, COQ9, TCFL5, GLRA3, FBXW5, PCDH8, SLC2A13, SLC30A9, SLC16A9, AVEN, MARCHF6, HGS, SCGB3A2, ADCK2, ZNF207,
NIPSNAP3A, CTR9, ESS2, JOSD1, BTAF1, NDRG3, TENT4A, UBAP2, POMP, GAPVD1, ANXA10, MTMR9, CNOT2, CNTFR, TEX9, ARHGAP15, TBC1D7, DYNLRB1, ST7L, IK, SEMA4B, DIP2B, LTB4R2, PRPSAP2, OSMR,
SAA1, XRCC6, GP1BB, HTR4, IDO1, PPP2R2B, KCNQ2, PDSS1, GAS2L3, MYADM, AEBP1, ADSS1, GLG1, CLIC5, GNG7, FZD6, TK2, ERAP1, RCN3, SGCB, UPP2, RTP4, CEP57, CORO1C, PEX19,
AFAP1, GFOD1, HYAL1, SEC23A, SEC23B, SUV39H1, MADD, YES1, MAX, DEPTOR, RERG, APOBEC1, RPS27A, SPATA20, SCAMP5, RPL28, RAD17, FZR1, LCK, CAMKK2, CLIC1, RHEB, ITIH4, CDKN2D, IFT81,
BCL9, HEMK2, RNGTT, SSBP4, PHF20, USP16, VWA1, NIT2, ALMS1, ARL2BP, POLR3E, KLHL42, LEPROT, TBC1D16, ZHX3, PHOSPHO1, ZNHIT6, ACD, MEPCE, CTNS, RAB39B, PRPF6, GNPAT, GSAP, EIF3D,
PTPN9, MYOZ2, NAGLU, SNX13, CENPO, CYP4A22, SPAG1, CHD6, NUDT11, GPR183, GNAT2, SENP5, CA9, MUC5B, HCCS, FREM1, UST, PACS1, RAB1B, MRPL41, EIF2AK1, PIGK, DPF1, CRLF3, CLEC3B,
MIB2, RNF113A, CMAS, TMEM119, DLK2, SERAC1, STX16, MOSPD2, NDUFB11, ZIC2, SAMD4A, GDI1, MUC4, ANP32B, CYP2C18, KRT16, ONECUT1, ACSM1, UQCR11, NIPSNAP1, PABPN1, MYL7, PLSCR4, ASPG, COBL,
PCOLCE2, MPRIP, IL9, OPLAH, ST3GAL4, PPP1CC, SOCS5, FMOD, HDAC5, SLC10A2, CA12, ESRRG, FCGR2A, MSX1, SYK, CAPRIN1, IFT43, CRYBA2, CEP250, CDR2L, ACOXL, RAVER1, TENM1, ZNF266, LRCH3,
RAB9A, ENPP6, MIR23B, PSMG4, LIME1, INO80, GET4, UHRF2, ZNHIT1, MCTP2, EXOSC1, FAN1, IFT38, TTC32, CAMK2N2, ZNF93, TMEM222, MIF4GD, DHX32, ZNF264, PLXNA1, PYM1, CNFN, HAUS2, AKIP1,
POC5, DCUN1D5, ZNF462, DIS3L, DDX41, FLYWCH1, FBXL8, WDR89, ZCCHC3, CISD3, TPRKB, RNF157, MTMR3, GPATCH1, CCDC125, ERLEC1, MVB12A, CWC22, LIN9, GK5, ACTC1, CXCL14, HOXA5, KLC1, DOCK9,
SLCO1A2, QDPR, PKD2, PALMD, GGPS1, RBX1, PXDN, NFE2, CNDP2, ITIH5, CLCN5, BMAL2, LMO4, PDLIM4, NECTIN2, ROBO1, COL4A3, FAR1, KCNAB1, RPL24, TMEM106B, TGFB1I1, CCL19, TSC1, WNT6,
SLC25A39, NKIRAS1, GTF2H3, SYNGR2, CHCHD2, TSPYL2, CASD1, SLC75A1, INF2, DHH, TMEM135, ANKRD33B, H4C2, ISY1, TMEM204, IL20RB, NMRAL1, RPP40, ESYT2, LEO1, TM2D1, RSBN1, COIL, APOF, MRPL42,
CMTM8, ONECUT2, TAF5, SEC22B, CDC42SE2, BRI3, MIR27B, POGLUT2, XPO5, RHOH, HOXB2, DEAF1, BLOC1S2, EMC9, RBPMS2, DERL3, SPPL2A, NPRL3, SIRT4, NOL6, SLC16A8, OSBPL7, CPT1C, SLC25A47, STING1,
USP24, CCSER2, SPOCK2, CCDC117, RTKN2, SRSF4, U2AF2, HMCN1, KCNG1, SUPT3H, CENPP, ARHGAP12, H2AC21, TMEM117, SHROOM2, USP49, MELTF, TMEM106A, VGLL3, C1GALT1, TGDS, RSKR, ZNF225, METTL4, TMEM126B,
HSD17B12, CRIP1, NNT, GZMB, RPL23, GJC1, FAM20C, ETNPPL, CSF3R, ATP6V0C, SESN3, NMU, TIMM8B, FBXW7, STK4, TIRAP, FOXA3, MUTYH, SAP18, DNAJC2, TLE1, PIK3CB, SASH1, PDGFRL, PKP4,
PDX1, HPN, PARP4, ANK3, CDA, ELAVL1, ADPGK, GJC2, SAP30, WNT3, RILPL2, MRPS2, LSM5, H1-4, TLNRD1, PNO1, TSPYL4, AHI1, CLDND1, RFLNB, CNPY2, AP2A2, CCDC51, MRPS25, H3C4,
PAQR7, CYP20A1, UBIAD1, NONO, TRPM2, TRMT10A, NLRP12, RANBP10, RNF38, GNPNAT1, LIMD2, YIF1A, AGFG2, SLC35B2, NSMF, MICALL2, RUNDC3A, TENT5B, NSMAF, CLTRN, ZNF503, RBM19, IGFBPL1, PLPP5, PIGC,
SNRPG, PTPRB, MAK, ANKHD1, NPNT, SMCHD1, DERA, TMEM41B, MRPL38, TEX2, FBXO28, TSPAN6, RASD2, DOK1, HLA-DRB5, HBZ, CDC40, CLDN18, FOXS1, RAB33A, CEP120, HNRNPA0, ACOT13, CBX8, TBC1D9B,
PLGRKT, CEP15, TNN, MIR107, DYDC2, ZBTB35, POLDIP3, PCIF1, RTN4RL2, ARL6IP6, ZNF292, INPP5B, SLC10A3, CORO2B, DENND4C, TMEM128, TAF1B, C1orf21, HINFP, ARMC6, APLF, P4HA3, DYNC2I1, CHAMP1, FBXL6,
LYRM2, RTCB, CHPF2, SETDB1, PARS2, BBS10, PRR18, TATDN2, MRPL32, DYNLT2, FYTTD1, GRIPAP1, ABRAXAS1, ABCC12, ZNF195, SLC17A6, WNT2, PYY, INSL3, PCP4, SMAD5, TIMP4, GABPB1, AHSA1, SLC25A27,
GRM4, SRPRB, CCDC80, IDH3B, CORO2A, SLC39A1, PLXDC2, CAMK1, PALM2AKAP2, FRMD6, PTPRR, RAB11A, IQGAP3, LAMA1, PARVA, TG, CSAD, CCT3, TREX1, SLC22A12, PTPN12, QPCT, VAV2, FXR1, PLD3,
PTPN21, PKIA, RAB5A, ROR1, GALNT10, PMS2, CLCF1, TIE1, NPTX2, RNF4, FOXJ1, SERPINF2, SHISA2, FCGRT, PDE3A, ESPN, WFS1, NDST1, DMGDH, SERPINA10, FGFBP1, DUSP3, ITCH, MPHOSPH9, RASA2,
KYAT3, FOXF2, CDIPT, B4GALNT1, KIFC2, YWHAQ, UBE2R2, RIMS3, ELP1, HSPA13, MPV17, TRIM23, INCENP, ZNF217, FSTL1, FAM114A1, ADAM22, VPS36, KCTD3, KLHL29, SGMS2, ZFP37, ACAD8, FLOT2, FOLH1,
EXOC2, UBASH3B, TP53TG1, LMBRD1, DDX27, BRI3BP, RDH12, MDFIC, SIRT5, OLIG2, MIR17HG, PPIL1, ZCCHC8, SCAND1, EIF2B1, PIGQ, CIAPIN1, STXBP5, UBXN1, KCNT1, PRR15, CNOT7, TCF25, NOP16, AIMP2,
KAT6A, USP47, BCCIP, STUB1, HPS1, LXN, ALK, F7, HTR1D, AMH, P2RX2, CTCF, CBX7, AQP8, GLRX3, TUBA8, CSF2RA, GRK2, NHERF2, CPM, NPAS2, EFEMP2, GNAT1, CD276, PTPRJ,
FRMD4B, HEY2, U2AF1L4, MESP1, PTDSS2, TMEM267, HLA-DRB4, BRINP2, SLFN13, FOXD4, TAFAZZIN, CHMP3, LMBR1L, NKAIN4, EPB41L2, SNAPC4, CYS1, PROSER2, TMEM201, NAA25, EXTL2, NPAT, NUFIP2, CABP1, FBXO34,
STARD9, KCTD11, SGSH, EEF1AKMT2, C5orf34, EFR3B, SCAI, FAM169A, MRPL28, ZFAND1, EIF1AD, TTC4, CIART, NECAP2, AURKAIP1, CHCHD1, DOCK6, RWDD3, NXPH4, TMEM120B, VIPAS39, TNRC6C, FAM167A, IFT22, MEDAG,
ICOSLG, TARS3, BTRC, POGLUT1, CCDC124, TMEM178A, DNAL4, HCFC2, ZBTB21, LSM12, DTD1, SLC61A1, PLEKHA8, FAM149B1, ABCB11, IGSF8, SNAPC1, TCIRG1, LUC7L, DHX15, RNF19A, TM9SF2, CEP70, STARD5, DAZAP2,
KIRREL1, TEX30, KCTD1, KCTD5, HNRNPH2, SMARCB1, RHOD, NKD2, MRPL20, PPP2R3A, FMN2, DNASE2, PEX16, PDRG1, RAB11FIP1, TEX261, LDB2, OGFR, NUP107, SLC25A32, BCOR, COMMD10, RARS1, SPIRE1, PLSCR2,
ANKRD44, CAB39L, TENM4, THRAP3, MCEE, MNT, VANGL2, SOX7, FAM168A, RBBP9, MTMR6, TMEM38B, ASB9, BCAN, ARID1B, BTBD2, SLCO2A1, PRKACB, PAK1, UGT2B7, PKIB, MIR34A, MPZL1, ACSM3, TRPM4,
ANK1, KDM5B, MPZ, BCAT2, ACVRL1, PDLIM5, PCYOX1, KDELR2, IL12RB1, DEFB1, RTKN, SLC9A3, GPM6A, MYO5B, GIPC2, APOC3, MIR33A, ACSBG2, LSMEM1, ZNF296, PARP10, IL17RA, CYP2B7P, USB1, CCDC57,
TARBP1, ZNF184, ADO, FRG1, ZNF684, SF3B6, NOCT, SYT5, CPN1, LSM4, BCL2L10, TMED4, PTPA, XCR1, NSG1, ACTR2, BET1, ARHGEF1, MYL11, AIP, E2F4, PRSS12, MNAT1, PRR16, UGT2A1,
UNC119, PTPN18, TAP2, SKA3, SLC25A33, PGPEP1, RFC2, CTSE, PPIC, ENTPD2, CDH16, KAZALD1, CTNNA2, VANGL1, CLIC6, CCDC6, CGN, TCF12, PGM2L1, EXOC3, FAM110C, GOLIM4, DR1, RASSF4, GTPBP1,
AMD1, UBE2M, NDUFA9, RPL13A, SLBP, PPP1R1A, RUNDC3B, PCLAF, BTK, PRMT5, KLF11, SLC25A16, UTP20, CDC37L1, PPIL4, MSRB2, NCAPD3, PICALM, SLC4A4, UMPS, LAMA3, MIR125A, NACC1, SLC17A9, LDLRAD3,
IRAK1BP1, FANCM, HOXA3, ZNF274, MAML3, PEX5L, RMDN1, CCDC77, VPS53, ALKBH2, RPS23, DPM3, SIGIRR, LAIR2, SCRN2, ZSCAN12, EPB41L4B, GNA15, HVCN1, LRRC45, PYHIN1, CLK2, EXOSC6, TXNL4B, CBFA2T2,
SMG7, GEMIN5, NOL10, MSANTD3, MED8, BTBD10, INTS5, LRSAM1, TBC1D22A, MON2, ASCC2, DNTTIP1, ADAMTSL5, LRCH1, SHC2, ZBTB48, SOX14, ZCCHC9, TNFRSF13B, UPRT, MIER3, ELAVL4, RILP, SERTAD3, SLF2,
AMY2A, RMND5B, DUSP18, CINP, TMEM192, NHLH1, TRIM31, LINS1, GRAMD4, PRRC1, DUS4L, SLC6A4, PRKAR2A, PLA2G5, LAMB2, RGS10, RCN1, DHRS9, KCNJ6, RPS15A, TPP2, PPP3CC, CDC42EP1, INSL6, MARK1,
BLOC1S6, USP36, MAGOH, DNAJC15, ERO1B, HSPG2, NRM, B4GALT5, EXOSC9, CSPP1, PORCN, PLEKHH1, SLC38A10, CLN3, FOXG1, EPPK1, CD109, PXK, CAND1, MRPL23, ZFAND6, RASSF3, DBNL, ACKR5, GANAB,
PIGP, RPL39, PPTC7, NOL8, PRX, LRRC59, OSBPL8, MARCHF7, PID1, AFM, LYST, BYSL, NECAB1, H2AC18, LORICRIN, BLMH, COL10A1, AP1B1, FIGN, NAV1, ATP2B3, THOC2, MAGI2, RAB3C, BATF3,
HUS1, PDE4C, EFEMP1, PDE7A, ACAN, TNFSF12, PLEC, LRP5, AUH, F12, CD3D, CSNK2B, TACC1, EDEM1, TM4SF4, FGF23, AKAP1, RAB4A, BZW1, TNNT2, SEC61A2, CASTOR1, NOSIP, MRPS18C, SLITRK5,
DNAAF2, MAP7D2, E4F1, SOCS7, TMEM255A, UNC5A, DHX40, TMEM185B, COPS3, HSPBP1, RAB29, ENTPD7, MRPS15, MFSD12, WDR48, THADA, TM2D3, TMEM186, RUFY1, TARBP2, TBC1D27P, PRR5L, RPRD1A, GEMIN8, TRMT10C,
PPP4R2, SSH1, RPP21, MRPL22, POLRMT, COPZ1, WDR54, H2BC7, MTERF2, DRAM2, BHLHE22, SCGB3A1, DHDH, IL22RA1, EGFLAM, FHIP2A, PIGN, MDP1, IMMP1L, CPNE7, RAB4B, H2BC12L, CCDC12, BBS1, JAGN1,
NUBP2, TOX4, ACTL6A, NEURL2, BEND5, APH1A, ZNF304, AMN, DDX24, SV2B, MAPK8IP3, MAS1, CHRND, NAT8B, SUGCT, ZCCHC24, GLT8D1, NUP62, SREK1, PLCL2, CDYL, APBB1IP, PHF6, CEBPZ, LAD1,
PDCD10, H2AC25, CIB2, MSRB3, MANBA, RHOJ, TMEM184C, DYRK3, HIRIP3, ARHGEF26, KDM5A, RAB24, ZBED11, EBNA1BP2, NR2C2, AP3D1, RIPOR2, AIF1L, RAB13, PRMT7, SPSB4, AKAP8, GUK1, PTGFRN, FAM43A,
ERBIN, PDZK1IP1, ORC6, ABHD12, TMEM47, NUTF2, LEAP2, AP1S1, SCN1B, SLC47A1, HPD, COCH, TPR, MYL1, HTR6, THBS4, CCKBR, PRSS8, NPR3, OPALIN, ERICH3, EFCAB14, BROX, MUC19, ZNF408,
ZSCAN22, YAE1, KHDC4, TSLIG3B, LLPH, ARL14EP, NAT14, MEIOB, LMLN, TRIM45, TMEM268, ZAN, TRMT1L, DPCD, ZNF227, TACR1, TFF3, FKBP1B, CD53, RHBG, F13A1, REEP6, PRKAR1A, RARRES2, ESM1,
DLK1, LECT2, TRHR, COBLL1, GHITM, MPHOSPH6, CDC42EP2, AGAP1, SLC17A8, MXRA7, NEDD8, DVL3, CLIC3, PAG1, RORB, ZKSCAN1, CELSR3, DGKG, SPN, CHD4, RRP1B, SLC43A3, NEB, MTHFS, VARS1,
TLK2, HASPIN, ANKRD17, KDM6A, EPB41, PDZD2, SSTR1, TTC39B, NOXO1, MUC2, PLIN5, PLEK, RCOR3, PTPRU, TNFSF13B, CMTM7, NUP205, HACD1, PAFAH2, TAF15, DDIAS, FMO4, SP110, AK5, BANP,
GBP4, PECAM1, TBXA2R, VMO1, ZNF423, SCML1, TBCA, TSNAX, UBE2Q2, SPG21, EVI2B, PCNX1, TSPAN14, EIF4EBP3, CHCHD7, RBM28, DCTN4, HERC2, TEAD3, PTDSS1, ALKBH3, SNW1, VTI1A, MAMLD1, CAMTA2,
TBC1D19, SERPINB10, DRC8, GOLPH3L, TARS2, DNAJB14, FLVCR2, PIP4K2C, LPAR4, RASL12, TXNL4A, FUT9, ZBED8, ARL6IP4, GRIP1, ZFYVE19, POLL, GALNT4, UTP18, SH3GL1, ROGDI, RNF8, XPNPEP3, SLC35B4, GIMAP8,
DENND5B, SIGLEC5, DOLPP1, CYB561D1, VEZT, TYW2, ANKRD27, SEMA6C, MED24, RELL2, IAH1, TRANK1, MBD5, ZBTB18, BCL9L, POLR2B, COL23A1, C1QTNF2, CCDC126, PRR3, CTNNBL1, WIPF3, TOE1, SLC35A2, RNF181,
SNUPN, USP42, SIM1, MAN2C1, KCNA5, PZP, SPINK1, ADAMTS1, OAF, PC, GABRB1, ITGAE, BEX1, TSPAN12, BCL2L14, AMMECR1, KDSR, P2RY14, HCLS1, APBB1, SCX, S100A14, VIL1, PIAS2, HAX1,
AMPD2, EBI3, CDKAL1, ST8SIA1, MASTL, SURF1, UBE2A, FOLR2, GLCE, PCBD1, UNC13B, RCBTB2, RCL1, NETO2, FPR1, SLC25A11, RAB15, HAPLN1, SSBP2, TRMT1, TRIP12, PCMTD1, EHMT2, UBE2D3, APOH,
PTGFR, PTPRG, MSX2, RPS8, RARG, PTPRC, SERPINC1, ASAH1, CSF2RB, MSLN, BCR, GULOP, HES6, NPR1, PNPLA3, LRRC26, CYFIP1, CPLX2, POU4F1, WWP2, UBA5, UBA2, USP12, CHCHD3, SLC4A8,
XIST, LTO1, CD99L2, ADNP2, NMT1, HS3ST3A1, MBOAT2, MBOAT7, GABRE, B4GALT7, BPIFA1, TRIM29, LIMS1, IPO9, SMAGP, UTP25, SYTL2, ANGPTL7, RPE, WARS2, COPB2, APCDD1, ENTREP3, TXNDC11, RAMP3,
STAP2, CIZ1, LGALSL, RNF5, B3GALT1, NOS1AP, DPYS, TNNI1, YOD1, LMAN2, FNBP4, COX4I2, ATP13A4, BICD1, AMHR2, RERE, KCNAB2, RPL19, RABEPK, SF3A1, SEMA3A, VPS54, LAP3, PRPF38A, DSTN,
VDAC3, DUSP9, GLP1R, VPS28, IP6K3, TCTA, TMEM130, CSNK1G2, NEUROG1, MRPS27, NDUFA11, SHLD2, BLTP3A, NHS, ZBED3, HOMEZ, ESF1, SLC35E1, PSTPIP2, CEP41, OSBPL11, RNF39, LUZP1, RIPOR1, RAB17,
PGAM5, ENPP4, MCRIP2, FBXO45, PCNX4, NRROS, SLC6A7, C1orf162, PLB1, AP3B2, ARB2A, TSLIG3C, EME2, AVL9, BTN2A1, ZC3H10, ZNF57, PIANP, PLA2G4B, C18orf54, CCDC198, RPUSD4, ADAMTS18, METTL14, FOCAD,
TANGO6, RFT1, SDHAF2, SNHG10, LZTS3, RPAP2, ZBTB8A, AARSD1, TRAPPC11, ZNF138, IPPK, ZFP30, METTL22, DZIP1L, TGFBI, FRA10AC1, CEP19, RABL2A, LRRC57, ZNF326, ZDBF2, NIPA2, CCDC66, HTRA1, FANCA,
NNMT, TTN, PSMC1, MEOX2, RPN2, GBX2, GLIPR2, IGSF6, CD5L, AMOTL2, MPZL2, CLPX, SNN, BCKDK, KCNJ16, AGPAT4, CCNO, NPEPPS, STRBP, MPP7, KIF2A, SNX5, SLC30A3, PDE7B, TNK2,
TINAGL1, DYRK1A, COL4A5, PPP1R15B, ISCA1, PITPNM1, TLE3, CYB561, STXBP6, TIMM13, KIF5A, MIR122, ISOC1, PTH, APOA5, FGL2, TRAPPC6B, PCSK7, ADCY4, SERPINB3, ANAPC7, AGAP3, CAMSAP1, PEF1, TRMU,
COQ5, TAC4, TRAPPC10, HS3ST2, ARL11, EIF4E3, UTP11, CCNJ, FAM53C, A1CF, GRIK4, ZNF165, SLC35E4, CAMK1G, XYLB, GOPC, ATP5MC2, CHD3, SLC37A2, KCNE4, NDUFA8, DTX3L, ARHGEF10, PIBF1, HBS1L,
SFXN5, ORAI2, ARMC1, CEP152, ISG20L2, SCO2, TMEM120A, RAE1, TMEM144, TIMM17B, LRFN3, UROC1, TMEM11, XRN1, PPOX, ARFIP1, MINDY2, CDKL3, MRPS30, AMOT, PRELID3B, NEURL1, FKBP9, ALG8, TMEM205,
TSPAN31, TBC1D23, EXOSC7, CCDC28A, DTNBP1, SLC2A10, DIRAS2, NOL7, P3H1, COG3, MRPL34, SPATA2L, CNIH4, BNC1, BEND7, CFP, HLA-A, ACTN2, GABRA5, ABL2, DAPK2, HSPB3, TCF21, REEP3, SLC43A1,
RUVBL2, TRAM1, MIDN, TAOK3, SLC15A4, SLC5A2, RNF14, SCARA5, SNRPN, PRKAG2, RPS13, PGC, SLC45A3, SPA17, MIOX, RPL27, CD4, COL7A1, RPS3, NOTCH3, CBL, HOXD4, ZSCAN18, RPL10L, GOLGA8B,
TLR10, TMEM131L, WDR44, SNHG15, AMIGO3, IQCE, ADISSP, ISCA2, ACTRT2, ARL5C, COG2, PABPC3, CCP110, TMEM258, SLC35F6, TRIM4, TSR2, NIPAL3, OARD1, ZBTB8B, YDJC, FAM120C, WDFY4, ENKD1, SYS1,
BRPF3, RETREG3, TRIM46, WDR55, ARSI, TMEM63B, SIKE1, LRCH2, PKD1L2, ZNF202, JOSD2, LSM14B, FAM124A, UQCC1, ZNF573, RBM45, LIN28B, DMAC1, QTGAL, ZCRB1, PCSK2, CITED4, FAIM2, CHCHD6, P2RX1,
NOP14, BANF1, WHAMM, PEG3, DNASE1, RHPN2, GUF1, HOMER2, CCRL2, BTD, PTPRS, LINC00261, TBL1X, CUL1, ACP2, COL13A1, NAP1L2, FANCF, WDR11, RMND1, RILPL1, BCL2L12, DOCK1, DOCK5, DCTN6,
MOB1B, EXT2, ZNF148, CPA5, DCAF6, POLR3D, JAKMIP1, KIF9, HDAC11, FCF1, TRIM21, MYL12B, CRYBG3, SLC7A3, PIN4, CHAD, AFG3L2, MCRS1, GLB1L, IRX2, RASGRF2, NLRX1, EMC3, CENPV, MPP2,
ITGB1BP2, CYRIB, GCC2, PPP1R8, DCTD, KMT2B, OLIG3, MRPL57, TBX15, ECEL1, TESMIN, RTN2, NDST2, AKR1C4, KATNB1, OGDHL, ELL, MEGF9, MED28, PDE6D, PIGW, VPS4A, SNX27, CBLN2, MPPED2,
ZBTB22, MRC2, ANAPC11, CEP85, C11orf87, CHRNA3, LCE1E, C18ORF21, ZNF564, DENND6A, AFDN-DT, SNHG6, AARS2, MPC1, RGS8, PRTN3, SFRP4, ERCC3, TCEA3, GPRC5C, IL32, NPR2, ST8SIA2, RASSF2, TNIP1,
SLC16A2, DSG2, FA2H, HAAO, ING1, MSH3, SOAT2, NDUFV1, TSPAN4, DLST, AHCYL1, DCT, OTC, LPO, TRH, NAB2, HAO2, EPB41L5, MACROH2A2, SERPINB6, NMBR, CSDC2, RGS7, STRAP, CHIT1,
COPS2, MIR15B, CPA4, PRPF4, PICK1, GRM6, SGTB, SYNGR3, NAA10, SLC39A9, SLC30A4, MRPL54, LSM7, ANKRD29, PI16, MED21, CYB5R2, MIR26B, IFI27L1, FGFRL1, NUB1, CCDC88C, TMPRSS6, CEP43, SNCAIP,
FBH1, WWC2, CREG2, MTREX, ESYT1, C11orf96, SPOP, GRTP1, DKK4, ESRP1, DENND4A, FBXL3, SLF1, UBAP2L, PUM2, EVC, TOMM7, GEMIN2, KLHL25, LOXL4, HELZ2, MAST4, NBEAL1, ACY3, TUBG2,
PLEKHM1, FAM89A, NUDT16L1, SFMBT2, SH3RF3, CANT1, SENP2, ABCG5, RGL2, SAV1, MTERF3, PNCK, LARS1, PQBP1, OSBPL5, KATNAL1, MYBPC2, FBXL7, ARHGEF4, GOLGA5, TIMM22, PIGM, UCK1, TRHDE, RNF24,
ELOC, ABHD15, STARD8, PRKRIP1, COMMD1, CWC27, PDHA1, STAT5B, TRPV4, COL4A2, ZFHX4, HSPB7, WNT5B, ICAM2, CDK16, FLI1, RNF43, CD200, DDB1, PARP2, GJA5, LTBP2, PDE1A, MPDZ, PCCB,
BMPR1A, MCAT, MIR494, GOLGA7, RNF121, H4C1, DOC2A, HECW1, PRELID1, ZNF644, ZNF32, GARIN1B, HBD, LCN15, MED19, ZNF432, FBXW10, C19orf48P, ANAPC15, ZNF443, TECR, ZNF222, RADX, DHRS11, MORN4,
GATD3, ZCCHC17, CEP112, ATP6V1E2, SLC52A2, NAF1, TMEM154, HEMGN, SNRNP40, SYTL3, TNS2, TXNDC15, CCDC71L, CMTR1, TUSC2, COX18, KHNYN, CROCC, LACC1, FGD3, FAM32A, GIN1, LYSMD1, YJU2, COP1,
VMA12, TYSND1, ARSK, FBXL18, TMEM216, DRC2, MAPDA, DNAI3, CHRNA5, H19, BMPR2, WIF1, RBM24, SCN9A, PTPN22, WNT7A, MRAP, RAD51B, ATP6V0D2, MMP16, SP7, PCNP, CASQ2, GPC2, CYTH3,
RPGRIP1, ISL1, SRP54, RESP18, WDR45B, HLA-E, CEP76, XYLT2, ADM2, TICAM2, NTNG2, GPR17, KIF1C, XPO7, PROM2, MRM2, ICOS, MYCT1, KDM6B, PDIA2, H2AC8, GJA3, EIF2B2, RNF152, SLC22A15,
SNRPF, IFT27, RNASEH1, SLC25A14, PAK4, SH3PXD2B, NHLRC2, GZMK, HDGFL3, FAU, PPM1J, TINAG, STAC2, PNLIPRP2, POMGNT1, UNKL, IGBP1, UBA3, SORCS2, PTRH2, RAD51D, PTTG1IP, KANK2, USP33, AGPAT1,
AMDHD2, DEF6, KMT5A, GPAA1, CPSF1, RLN1, TLK1, PMF1, KRCC1, TRIM33, ZFYVE1, SEC23IP, PLCXD1, WDR31, TNFRSF18, CUL2, LZTS1, RNF26, PYROXD2, FBXO22, TMEM40, TWNK
